Organism: Mus musculus
Source: Enrichr library MGI Mammalian Phenotype Level 4 2024
Set type: genes associated with a phenotype
Resource: http://www.informatics.jax.org/

Genes (24):
Azi2 Cxcl5 Dhx58 Flt3 Ifih1 Ifnar1 Ifnar2 Irak1 Irak2 Irak4 Irf1 Irf5 Irf7 Irf9 Map3k8 Mapk14 Mavs Myd88 Pacsin1 Peli1 Rsad2 Tlr7 Tlr9 Unc93b1

Gene set: Decreased Interferon-Alpha Secretion MP:0008563
